Organism: Mus musculus
Source: MSigDB 2026.2.Mm, Mammalian Phenotype Ontology

Members (34):
- Hoxa2 (homeobox A2)
- Tcf15 (transcription factor 15)
- Baiap2 (brain-specific angiogenesis inhibitor 1-associated protein 2)
- Dlx5 (distal-less homeobox 5)
- Tbx15 (T-box 15)
- Ltbp1 (latent transforming growth factor beta binding protein 1)
- Gli2 (GLI-Kruppel family member GLI2)
- Ltbp3 (latent transforming growth factor beta binding protein 3)
- Tmem107 (transmembrane protein 107)
- Ank (progressive ankylosis)
- Dyrk2 (dual-specificity tyrosine phosphorylation regulated kinase 2)
- Wnt9a (WNT family member 9A)
- Cdx1 (caudal type homeobox 1)
- Pgap1 (post-GPI attachment to proteins 1)
- Ski (ski proto-oncogene)
- Foxc2 (forkhead box C2)
- Sh3pxd2a (SH3 and PX domains 2A)
- Chrd (chordin)
- Arl6 (ADP-ribosylation factor-like 6)
- Hoxa1 (homeobox A1)
- Nedd4 (neural precursor cell expressed, developmentally down-regulated 4)
- Hoxd4 (homeobox D4)
- Foxn3 (forkhead box N3)
- Evc (EvC ciliary complex subunit 1)
- Fgfrl1 (fibroblast growth factor receptor-like 1)
- Bmp7 (bone morphogenetic protein 7)
- Psen1 (presenilin 1)
- Memo1 (mediator of cell motility 1)
- Rarg (retinoic acid receptor, gamma)
- Rpgrip1l (Rpgrip1-like)
- Rarb (retinoic acid receptor, beta)
- Hhat (hedgehog acyltransferase)
- Nkx3-2 (NK3 homeobox 2)
- Tbx1 (T-box 1)

Set: MP_ABNORMAL_BASIOCCIPITAL_BONE_MORPHOLOGY
any structural anomaly of the basilar process of the occipital bone in the base of the cranium, frequently forming a direct part of the occipital in the adult, but usually distinct in the young
Exact source: MP:0000079
